PD086046
Homo sapiens, Probes & Drugs

Targets (49):
- ALK (ALK receptor tyrosine kinase): biochemical pActivity 6.5
- AURKA (aurora kinase A): biochemical pActivity 6.3
- AURKB (aurora kinase B): biochemical pActivity 6.4
- AXL (AXL receptor tyrosine kinase): biochemical pActivity 8.0
- BLK (BLK proto-oncogene, Src family tyrosine kinase): biochemical pActivity 6.3
- CLK2 (CDC like kinase 2): biochemical pActivity 5.2
- CLK4 (CDC like kinase 4): biochemical pActivity 5.9
- CSF1R (colony stimulating factor 1 receptor): biochemical pActivity 9.0
- CSNK1A1 (casein kinase 1 alpha 1): biochemical pActivity 5.7
- CSNK1D (casein kinase 1 delta): biochemical pActivity 6.0
- CSNK1G1 (casein kinase 1 gamma 1): biochemical pActivity 6.0
- CSNK1G2 (casein kinase 1 gamma 2): biochemical pActivity 6.2
- CSNK1G3 (casein kinase 1 gamma 3): biochemical pActivity 5.8
- DYRK1A (dual specificity tyrosine phosphorylation regulated kinase 1A): biochemical pActivity 6.5
- DYRK3 (dual specificity tyrosine phosphorylation regulated kinase 3): biochemical pActivity 5.5
- EPHA2 (EPH receptor A2): biochemical pActivity 6.2
- FGFR1 (fibroblast growth factor receptor 1): biochemical pActivity 5.5
- FLT1 (fms related receptor tyrosine kinase 1): biochemical pActivity 8.7
- FLT3 (fms related receptor tyrosine kinase 3): biochemical pActivity 9.4
- FLT4 (fms related receptor tyrosine kinase 4): biochemical pActivity 9.1
- FRK (fyn related Src family tyrosine kinase): biochemical pActivity 7.2
- HIPK4 (homeodomain interacting protein kinase 4): biochemical pActivity 6.7
- IRAK1 (interleukin 1 receptor associated kinase 1): biochemical pActivity 5.5
- KDR (kinase insert domain receptor): biochemical pActivity 8.11; cellular pActivity 8.52
- KIT (KIT proto-oncogene, receptor tyrosine kinase): biochemical pActivity 9.5
- LCK (LCK proto-oncogene, Src family tyrosine kinase): biochemical pActivity 6.3
- LIMK1 (LIM domain kinase 1): biochemical pActivity 5.1
- LYN (LYN proto-oncogene, Src family tyrosine kinase): biochemical pActivity 6.3
- MAP3K20 (mitogen-activated protein kinase kinase kinase 20): biochemical pActivity 5.4
- MAP4K2 (mitogen-activated protein kinase kinase kinase kinase 2): biochemical pActivity 5.6
- MAP4K4 (mitogen-activated protein kinase kinase kinase kinase 4): biochemical pActivity 5.7
- MAP4K5 (mitogen-activated protein kinase kinase kinase kinase 5): biochemical pActivity 6.8
- MAPK13 (mitogen-activated protein kinase 13): biochemical pActivity 5.5
- MAPK9 (mitogen-activated protein kinase 9): biochemical pActivity 5.9
- MET (MET proto-oncogene, receptor tyrosine kinase): biochemical pActivity 6.4
- MINK1 (misshapen like kinase 1): biochemical pActivity 5.1
- MKNK2 (MAPK interacting serine/threonine kinase 2): biochemical pActivity 5.7
- NTRK2 (neurotrophic receptor tyrosine kinase 2): biochemical pActivity 5.7
- NTRK3 (neurotrophic receptor tyrosine kinase 3): biochemical pActivity 6.8
- PRKD3 (protein kinase D3): biochemical pActivity 5.1
- RET (ret proto-oncogene): biochemical pActivity 6.3
- ROCK1 (Rho associated coiled-coil containing protein kinase 1): biochemical pActivity 5.9
- ROCK2 (Rho associated coiled-coil containing protein kinase 2): biochemical pActivity 5.8
- RPS6KA3 (ribosomal protein S6 kinase A3): biochemical pActivity 5.5
- RPS6KA5 (ribosomal protein S6 kinase A5): biochemical pActivity 6.0
- RPS6KB1 (ribosomal protein S6 kinase B1): biochemical pActivity 6.3
- SLK (STE20 like kinase): biochemical pActivity 5.5
- SRPK1 (SRSF protein kinase 1): biochemical pActivity 5.2
- TAOK1 (TAO kinase 1): biochemical pActivity 5.8
